Relations of Homo sapiens MOSPD2 in curated interaction databases, through Pathway Commons

MOSPD2 interacts with ACSL3 (IntAct) [PMID 29858488]; ACTN1 (IntAct) [PMID 29858488]; ADGRG5 (IntAct/BioGRID) [PMID 28514442, 33961781]; ALPI (IntAct) [PMID 29858488]; ANPEP (BioGRID) [PMID 34709727]; ATG2A (IntAct) [PMID 31412244]; ATP2A1 (BioGRID) [PMID 34079125]; B3GAT1 (BioGRID) [PMID 34079125]; BCAP31 (BioGRID) [PMID 34079125]; BET1 (IntAct) [PMID 29858488]; BICD2 (IntAct) [PMID 29858488]; BTN1A1 (IntAct/BioGRID) [PMID 32296183]; BTN2A3P (BioGRID) [PMID 33961781]; CANX (IntAct/BioGRID) [PMID 29568061]; CAPZB (IntAct) [PMID 29858488]; CCDC47 (IntAct/BioGRID) [PMID 29858488, 35271311]; CCDC6 (BioGRID) [PMID 35384245]; CCT3 (IntAct) [PMID 29858488]; CCT4 (IntAct) [PMID 29858488]; CDC42 (BioGRID) [PMID 31871319]; CEP192 (IntAct) [PMID 35709258]; CERT1 (IntAct) [PMID 29858488]; CFTR (IntAct) [PMID 36012204]; CHP1 (IntAct) [PMID 29858488]; CHRNA10 (BioGRID) [PMID 33961781].
MOSPD2 interacts with CLEC12B (BioGRID) [PMID 33961781]; CLEC4D (BioGRID) [PMID 34709727]; CLEC4E (BioGRID) [PMID 34709727]; CLRN2 (BioGRID) [PMID 33961781]; COL5A1 (IntAct) [PMID 29858488]; CPSF6 (IntAct) [PMID 29858488]; CX3CL1 (BioGRID) [PMID 33961781]; CXCR4 (BioGRID) [PMID 33961781]; DCST1 (BioGRID) [PMID 33961781]; DDB1 (IntAct) [PMID 29858488]; DDX17 (IntAct) [PMID 29858488]; DDX5 (IntAct) [PMID 29858488]; DERL1 (BioGRID) [PMID 34079125]; DHX9 (IntAct) [PMID 29858488]; DNAJC1 (BioGRID) [PMID 33957083]; DNAJC25 (BioGRID) [PMID 33957083]; DNAJC9 (IntAct) [PMID 29858488]; DPP4 (BioGRID) [PMID 34709727]; EIF2A (IntAct) [PMID 29858488]; EIF2S2 (IntAct) [PMID 29858488]; EIF4A1 (IntAct) [PMID 29858488]; ELAVL1 (IntAct/BioGRID) [PMID 19322201, 29858488]; ELOVL5 (BioGRID) [PMID 34079125]; EMD (BioGRID) [PMID 34079125]; ERLIN2 (IntAct) [PMID 29858488].
MOSPD2 interacts with FAF2 (IntAct) [PMID 29858488]; FAM187B (IntAct/BioGRID) [PMID 26186194, 28514442, 33961781]; FASLG (IntAct/BioGRID) [PMID 26186194, 28514442, 33961781]; FKBP8 (BioGRID) [PMID 32877691]; FLNA (IntAct) [PMID 29858488]; FPR2 (IntAct/BioGRID) [PMID 28514442, 33961781]; FUBP3 (IntAct) [PMID 29858488]; G3BP1 (IntAct) [PMID 29858488]; GALK1 (IntAct) [PMID 29858488]; GJD3 (BioGRID) [PMID 34079125]; GNG12 (BioGRID) [PMID 33961781]; GNG2 (BioGRID) [PMID 33961781]; GNG4 (IntAct/BioGRID) [PMID 28514442, 33961781]; GOSR1 (IntAct) [PMID 29858488]; GPN3 (IntAct) [PMID 29858488]; H2AC12 (IntAct) [PMID 29858488]; H2BC11 (IntAct) [PMID 29858488]; HADHA (IntAct) [PMID 29858488]; HNRNPC (IntAct) [PMID 29858488]; HNRNPF (IntAct) [PMID 29858488]; HPDL (IntAct) [PMID 29858488]; HSD3B7 (BioGRID) [PMID 34079125]; HTR3A (IntAct/BioGRID) [PMID 28514442, 33961781]; KARS1 (IntAct) [PMID 29858488]; KHDRBS1 (IntAct) [PMID 29858488].
MOSPD2 interacts with KNSTRN (IntAct) [PMID 29858488]; LAMP2 (BioGRID) [PMID 34079125]; LAMP3 (BioGRID) [PMID 34079125]; LMNA (IntAct) [PMID 29858488]; LNPK (BioGRID) [PMID 34079125]; LRPPRC (IntAct) [PMID 29858488]; LRRC59 (IntAct/BioGRID) [PMID 29858488, 34079125]; LSMEM2 (BioGRID) [PMID 33961781]; MARCHF8 (BioGRID) [PMID 32614325]; MCM7 (IntAct) [PMID 29858488]; MISP (IntAct) [PMID 29858488]; MRPS22 (IntAct) [PMID 29858488]; MTARC1 (IntAct) [PMID 29858488]; MVP (IntAct) [PMID 29858488]; MYH14 (IntAct) [PMID 29858488]; MYO1B (IntAct) [PMID 29858488]; NCL (IntAct) [PMID 29858488]; NFATC1 (BioGRID) [PMID 27637333]; NTPCR (IntAct) [PMID 29858488]; OR13J1 (BioGRID) [PMID 33961781]; OSBP (IntAct) [PMID 29858488]; OSBPL1A (IntAct) [PMID 29858488]; OTULINL (BioGRID) [PMID 31056421]; PALM2AKAP2 (IntAct/BioGRID) [PMID 26186194, 28514442, 33961781]; PARP1 (IntAct) [PMID 29858488].
MOSPD2 interacts with PCM1 (BioGRID) [PMID 35384245]; PEX19 (IntAct/BioGRID) [PMID 26186194, 28514442, 33961781]; PHB1 (IntAct) [PMID 29858488]; PKP1 (IntAct) [PMID 29858488]; PLEKHA4 (BioGRID) [PMID 31091453]; PPP3R2 (BioGRID) [PMID 33961781]; PRSS56 (IntAct) [PMID 29858488]; PSMD2 (IntAct) [PMID 29858488]; PTPN1 (BioGRID) [PMID 32877691]; PTPN2 (IntAct) [PMID 29858488]; PTPN5 (IntAct/BioGRID) [PMID 27880917]; PTPRN2 (IntAct/BioGRID) [PMID 27880917, 33961781]; PXMP2 (BioGRID) [PMID 34079125]; RAB10 (IntAct) [PMID 29858488]; RAB3GAP1 (IntAct) [PMID 29858488]; RAB3GAP2 (IntAct) [PMID 29858488]; RAB7A (BioGRID) [PMID 34432599]; RAC2 (BioGRID) [PMID 31871319]; RAC3 (BioGRID) [PMID 31871319]; RARS1 (IntAct) [PMID 29858488]; REEP5 (BioGRID) [PMID 34079125]; RET (IntAct/BioGRID) [PMID 35384245]; RHOA (BioGRID) [PMID 31871319]; RHOC (BioGRID) [PMID 31871319]; RHOD (BioGRID) [PMID 31871319].
MOSPD2 interacts with RHOG (BioGRID) [PMID 31871319]; RMDN3 (IntAct/BioGRID) [PMID 29858488, 32877691]; RPA1 (IntAct) [PMID 29858488]; RPA2 (IntAct) [PMID 29858488]; RPA3 (IntAct) [PMID 29858488]; RPL10 (IntAct) [PMID 29858488]; RPL17 (IntAct) [PMID 29858488]; RPL19 (IntAct) [PMID 29858488]; RPL23 (IntAct) [PMID 29858488]; RPL23A (IntAct) [PMID 29858488]; RPL27 (IntAct) [PMID 29858488]; RPL4 (IntAct) [PMID 29858488]; RPL7A (IntAct) [PMID 29858488]; RPN1 (BioGRID) [PMID 34079125]; RPN2 (BioGRID) [PMID 34079125]; RPS2 (IntAct) [PMID 29858488]; RPS4X (IntAct) [PMID 29858488]; RPS5 (IntAct) [PMID 29858488]; RPS8 (IntAct) [PMID 29858488]; RRAS (BioGRID) [PMID 33961781]; SEC61B (BioGRID) [PMID 32788342, 34079125]; SEC62 (BioGRID) [PMID 34079125]; SEC63 (BioGRID) [PMID 33957083]; SERBP1 (IntAct) [PMID 29858488]; SF1 (IntAct) [PMID 29858488].
MOSPD2 interacts with SLC1A3 (IntAct) [PMID 29858488]; SLC25A13 (IntAct) [PMID 29858488]; SLC25A46 (BioGRID) [PMID 32877691]; SLC25A5 (IntAct) [PMID 29858488]; SLC44A5 (IntAct/BioGRID) [PMID 28514442, 33961781]; SMIM5 (BioGRID) [PMID 33961781]; SPAG5 (IntAct) [PMID 29858488]; SPINT2 (IntAct/BioGRID) [PMID 26186194, 28514442, 33961781]; SPTAN1 (IntAct) [PMID 29858488]; SRPRA (BioGRID) [PMID 35271311]; SSBP1 (IntAct) [PMID 29858488]; SSR1 (BioGRID) [PMID 34079125]; ST7 (BioGRID) [PMID 29395067]; STARD3 (IntAct) [PMID 29858488]; STARD3NL (IntAct/BioGRID) [PMID 29858488, 33961781]; STX12 (IntAct/BioGRID) [PMID 26186194, 28514442, 33961781]; STX6 (IntAct) [PMID 29858488]; SURF1 (IntAct) [PMID 29858488]; SYNCRIP (IntAct) [PMID 29858488]; TAF6 (IntAct) [PMID 29858488]; TAF7 (IntAct) [PMID 29858488]; TCTN3 (IntAct/BioGRID) [PMID 26638075]; TFAM (IntAct) [PMID 29858488]; TGFA (BioGRID) [PMID 33961781]; TGOLN2 (BioGRID) [PMID 35696571].
MOSPD2 interacts with TMEM17 (IntAct/BioGRID) [PMID 26638075]; TMEM171 (IntAct/BioGRID) [PMID 26186194, 28514442, 33961781]; TMEM216 (IntAct/BioGRID) [PMID 26638075]; TMPO (IntAct) [PMID 29858488]; TMPRSS11B (BioGRID) [PMID 34709727]; TMPRSS2 (BioGRID) [PMID 34709727]; TMPRSS4 (BioGRID) [PMID 34709727]; TMT1A (BioGRID) [PMID 34079125]; TRAP1 (IntAct) [PMID 29858488]; TRIM32 (IntAct) [PMID 29858488]; TRIM67 (BioGRID) [PMID 36215168]; TUBB2A (IntAct) [PMID 29858488]; TUBB3 (IntAct) [PMID 29858488]; UQCRC2 (IntAct) [PMID 29858488]; VAPA (IntAct/BioGRID) [PMID 28514442, 29858488, 33961781]; VCP (IntAct) [PMID 29858488]; VIM (IntAct) [PMID 29858488]; YBX3 (IntAct) [PMID 29858488]; ZACN (IntAct/BioGRID) [PMID 26186194, 28514442, 33961781]; ZFYVE27 (IntAct/BioGRID) [PMID 28514442, 33961781].